# SYT11

Organism: Homo sapiens
Source: Harmonizome dataset Pathway Commons Protein-Protein Interactions
Set type: interacting protein
Association: protein-protein associations from low-throughput or high-throughput protein-protein interaction data
Measurement: association by data aggregation

synaptotagmin XI. This gene is a member of the synaptotagmin gene family and encodes a protein similar to other family members that are known calcium sensors and mediate calcium-dependent regulation of membrane trafficking in synaptic transmission. The encoded protein is also a substrate for ubiquitin-E3-ligase parkin. The gene has previously been referred to as synaptotagmin XII but has been renamed synaptotagmin XI to be consistent with mouse and rat official nomenclature. [provided by RefSeq, Apr 2010] (NCBI Entrez Gene Database, 23208)

Genes (8):
- APPBP2 (amyloid beta precursor protein binding protein 2)
- ATP13A2 (ATPase cation transporting 13A2)
- CSNK1A1 (casein kinase 1 alpha 1)
- NSF (N-ethylmaleimide sensitive factor, vesicle fusing ATPase)
- PRKN (parkin RBR E3 ubiquitin protein ligase)
- SGTA (small glutamine rich tetratricopeptide repeat co-chaperone alpha)
- SYNCRIP (synaptotagmin binding cytoplasmic RNA interacting protein)
- UBC (ubiquitin C)

Link: http://www.ncbi.nlm.nih.gov/gene/23208
